Organism: Homo sapiens
Source: MSigDB 2026.2.Hs, KEGG legacy pathways

Members (23):
AMT, ASNS, CA1, CA12, CA13, CA14, CA2, CA3, CA4, CA5A, CA5B, CA6, CA7, CA8, CA9, CPS1, CTH, GLS, GLS2, GLUD1, GLUD2, GLUL, HAL

Set: KEGG_NITROGEN_METABOLISM
Nitrogen metabolism
Exact source: hsa00910
